Organism: Mus musculus
Source: TFLink, small- and large-scale evidence

Targets (1):
- Maoa (monoamine oxidase A)

Transcription factor: Npas2 (neuronal PAS domain protein 2)
